Organism: Homo sapiens
Source: DisGeNET, all sources
Class: Disease or Syndrome

Score below 0.1, mostly text-mined (9):
GABPA IL10 NFE2L2 CCL2 TGFB2 TLR2 TLR4 TNF IL33

Disease: Acute ulcerative colitis
UMLS: C1260710
